Organism: Mus musculus
Source: miEAA, miRWalk Pathways mature

microRNAs (8):
- mmu-miR-149-5p
- mmu-miR-181a-5p
- mmu-miR-19b-3p
- mmu-miR-301b-3p
- mmu-miR-34b-5p
- mmu-miR-362-5p
- mmu-miR-758-3p
- mmu-miR-9-5p

microRNA set: P04372 5 Hydroxytryptamine degredation
